Brain_Tchoghandjian09_153genes
Homo sapiens, GeneSigDB

Table 2. Partial list of genes differentially expressed at least 3-fold in H/C PA versus cerebellar PA

Tissue: Brain
Study organism: Human
Platform: affy_U133Plus2
Source paper: PMID 19336457, Table21

Genes (129):
- TIMP2 (TIMP metallopeptidase inhibitor 2)
- TM4SF1 (transmembrane 4 L six family member 1)
- RELA (RELA proto-oncogene, NF-kB subunit)
- ATF7 (activating transcription factor 7)
- ICAM1 (intercellular adhesion molecule 1)
- PTPN12 (protein tyrosine phosphatase non-receptor type 12)
- TRIP10 (thyroid hormone receptor interactor 10)
- IQGAP2 (IQ motif containing GTPase activating protein 2)
- FOSL2 (FOS like 2, AP-1 transcription factor subunit)
- RHOJ (ras homolog family member J)
- CFLAR (CASP8 and FADD like apoptosis regulator)
- PLPP5 (phospholipid phosphatase 5)
- TLR5 (toll like receptor 5)
- DNAJB4 (DnaJ heat shock protein family (Hsp40) member B4)
- MYBL1 (MYB proto-oncogene like 1)
- ICMT (isoprenylcysteine carboxyl methyltransferase)
- AATF (apoptosis antagonizing transcription factor)
- IL13RA2 (interleukin 13 receptor subunit alpha 2)
- SOCS2 (suppressor of cytokine signaling 2)
- BCL11B (BCL11 transcription factor B)
- POU6F1 (POU class 6 homeobox 1)
- CD46 (CD46 molecule)
- ZYX (zyxin)
- LHX2 (LIM homeobox 2)
- PPM1B (protein phosphatase, Mg2+/Mn2+ dependent 1B)
- NAB1 (NGFI-A binding protein 1)
- ANXA8L1 (annexin A8 like 1)
- RANBP1 (RAN binding protein 1)
- INO80B (INO80 complex subunit B)
- DCAF7 (DDB1 and CUL4 associated factor 7)
- BCL2L14 (BCL2 like 14)
- DUSP4 (dual specificity phosphatase 4)
- MAP2K4 (mitogen-activated protein kinase kinase 4)
- PTEN (phosphatase and tensin homolog)
- AMFR (autocrine motility factor receptor)
- PML (PML nuclear body scaffold)
- TAB1 (TGF-beta activated kinase 1 (MAP3K7) binding protein 1)
- CXCL9 (C-X-C motif chemokine ligand 9)
- ARHGEF12 (Rho guanine nucleotide exchange factor 12)
- STS (steroid sulfatase)
- CDK9 (cyclin dependent kinase 9)
- ARHGDIA (Rho GDP dissociation inhibitor alpha)
- PES1 (pescadillo ribosomal biogenesis factor 1)
- DCTN4 (dynactin subunit 4)
- BOD1 (biorientation of chromosomes in cell division 1)
- ADAM10 (ADAM metallopeptidase domain 10)
- CORO1B (coronin 1B)
- LSM1 (LSM1 homolog, mRNA degradation associated)
- BMPR1A (bone morphogenetic protein receptor type 1A)
- KLF10 (KLF transcription factor 10)
- CUX1 (cut like homeobox 1)
- CITED2 (Cbp/p300 interacting transactivator with ED-rich tail 2)
- MAPK9 (mitogen-activated protein kinase 9)
- DUSP5 (dual specificity phosphatase 5)
- PHOX2B (paired like homeobox 2B)
- ABR (ABR activator of RhoGEF and GTPase)
- CD200R1 (CD200 receptor 1)
- EID2 (EP300 interacting inhibitor of differentiation 2)
- RHOB (ras homolog family member B)
- MAPK13 (mitogen-activated protein kinase 13)
- TPP2 (tripeptidyl peptidase 2)
- STK11 (serine/threonine kinase 11)
- RAC1 (Rac family small GTPase 1)
- HTRA2 (HtrA serine peptidase 2)
- HMGA1 (high mobility group AT-hook 1)
- PRKCA (protein kinase C alpha)
- DOCK7 (dedicator of cytokinesis 7)
- SLC3A2 (solute carrier family 3 member 2)
- RBMS1 (RNA binding motif single stranded interacting protein 1)
- YAF2 (YY1 associated factor 2)
- STAG1 (STAG1 cohesin complex component)
- ZMAT3 (zinc finger matrin-type 3)
- NDE1 (nudE neurodevelopment protein 1)
- IQGAP1 (IQ motif containing GTPase activating protein 1)
- DUSP3 (dual specificity phosphatase 3)
- PRF1 (perforin 1)
- MKLN1 (muskelin 1)
- IL11RA (interleukin 11 receptor subunit alpha)
- BCL2L11 (BCL2 like 11)
- LTBP3 (latent transforming growth factor beta binding protein 3)
- ARHGAP35 (Rho GTPase activating protein 35)
- FOSB (FosB proto-oncogene, AP-1 transcription factor subunit)
- SIX6 (SIX homeobox 6)
- CNR2 (cannabinoid receptor 2)
- AXL (AXL receptor tyrosine kinase)
- BABAM2 (BRISC and BRCA1 A complex member 2)
- GPAA1 (glycosylphosphatidylinositol anchor attachment 1)
- MAPK15 (mitogen-activated protein kinase 15)
- RNF2 (ring finger protein 2)
- EGFR (epidermal growth factor receptor)
- RHOBTB2 (Rho related BTB domain containing 2)
- WNT2 (Wnt family member 2)
- E2F6 (E2F transcription factor 6)
- PPP2R1B (protein phosphatase 2 scaffold subunit Abeta)
- ROCK2 (Rho associated coiled-coil containing protein kinase 2)
- MAP2K3 (mitogen-activated protein kinase kinase 3)
- ARID4B (AT-rich interaction domain 4B)
- NF2 (NF2, moesin-ezrin-radixin like (MERLIN) tumor suppressor)
- CDK5 (cyclin dependent kinase 5)
- PAFAH1B1 (platelet activating factor acetylhydrolase 1b regulatory subunit 1)
- PPP1R15A (protein phosphatase 1 regulatory subunit 15A)
- CD36 (CD36 molecule (CD36 blood group))
- FPR3 (formyl peptide receptor 3)
- EPOR (erythropoietin receptor)
- TRIM33 (tripartite motif containing 33)
- ITGB1 (integrin subunit beta 1)
- CTNND1 (catenin delta 1)
- DRG2 (developmentally regulated GTP binding protein 2)
- AIM2 (absent in melanoma 2)
- GML (glycosylphosphatidylinositol anchored molecule like)
- REL (REL proto-oncogene, NF-kB subunit)
- CSF2RA (colony stimulating factor 2 receptor subunit alpha)
- HSF1 (heat shock transcription factor 1)
- HOXC10 (homeobox C10)
- TAL2 (TAL bHLH transcription factor 2)
- TIRAP (TIR domain containing adaptor protein)
- CRK (CRK proto-oncogene, adaptor protein)
- CCNA2 (cyclin A2)
- ARPC4 (actin related protein 2/3 complex subunit 4)
- EPHA1 (EPH receptor A1)
- TRPC4AP (transient receptor potential cation channel subfamily C member 4 associated protein)
- FHIT (fragile histidine triad diadenosine triphosphatase)
- TRAF6 (TNF receptor associated factor 6)
- TLN1 (talin 1)
- HOXA6 (homeobox A6)
- NOTCH2 (notch receptor 2)
- DYNC1H1 (dynein cytoplasmic 1 heavy chain 1)
- WNT1 (Wnt family member 1)
- ELAVL2 (ELAV like RNA binding protein 2)
